Organism: Drosophila melanogaster
Source: FlyEnrichr library GO Biological Process GeneRIF
Set type: genes linked to the term through PubMed papers that mention both

Genes (10):
- Mi-2 (Mi-2)
- Cf2 (Chorion factor 2)
- Pkn (Protein kinase N)
- Egfr (Epidermal growth factor receptor)
- Vha55 (Vacuolar H[+]-ATPase 55kD subunit)
- Dref (DNA replication-related element factor)
- Iswi (Imitation SWI)
- Act88F (Actin 88F)
- ncd (non-claret disjunctional)
- Bap170 (Brahma associated protein 170kD)

Set: negative regulation of ATPase activity (GO:0032780)
